Organism: Homo sapiens
Source: Enrichr library Elsevier Pathway Collection
Set type: genes taking part in a curated pathway
Resource: http://www.transgene.ru/disease-pathways/

Genes (18):
CBX5 DHFR DNMT1 DNMT3A DNMT3B DNMT3L FOLR1 FOLR2 HDAC1 MBD1 MTHFR MTR SIN3A SIRT1 SLC19A1 SLC46A1 SUV39H1 TYMS

Set: Epigenetic Alterations Triggers Genomic Instability
